Disease: vertebral hypersegmentation and orofacial anomalies
Species: Mus musculus
Database: Alliance of Genome Resources disease annotations
Description: A syndrome characterized by supernumerary cervical, thoracic, and/or lumbar vertebrae, in association with supernumerary ribs that has material basis in heterozygous mutation in the GDF11 gene on chromosome 12q13.
Identifier: DOID:0070418
Synonyms: GDF11-RELATED CONDITION; VHO
Parent terms: is a autosomal dominant disease; is a spinal disease; is a syndrome
Evidence codes: IEA electronic annotation

Associated genes (2):
- Mstn (myostatin): implicated via orthology, IEA based on myo (Dme)
- Gdf11 (growth differentiation factor 11): implicated via orthology, IEA based on GDF11 (Hsa), myo (Dme)
